negative regulation of inflammatory response to wounding
Mus musculus, Gene Ontology annotations

Any process that stops, prevents, or reduces the frequency, rate or extent of the inflammatory response to wounding.

Identifier: GO:0106015
Parent terms: is a negative regulation of inflammatory response; is a regulation of inflammatory response to wounding; is a negative regulation of response to wounding
Regulates: negatively regulates inflammatory response to wounding
Aspect: biological process
Evidence codes: IDA direct assay; IEA electronic annotation; IMP mutant phenotype; IPI physical interaction; ISO sequence orthology

Genes annotated directly (12):
- Git1 (GIT ArfGAP 1): involved in, IMP PMID:32460388
- Il17a (interleukin 17A): involved in, IDA PMID:27830702
- Dsg2 (desmoglein 2): involved in, IMP PMID:38395410
- Siglecg (sialic acid binding Ig-like lectin G): involved in, IPI with Cd24a PMID:19264983
- Stat3 (signal transducer and activator of transcription 3): acts upstream of or within, ISO | involved in, IDA PMID:27830702; ISO
- Ptpn6 (protein tyrosine phosphatase, non-receptor type 6): involved in, IDA PMID:27830702; IEA; ISO
- Extl3 (exostosin-like glycosyltransferase 3): acts upstream of or within, ISO | involved in, IDA PMID:27830702; IEA; ISO
- Mdk (midkine): involved in, IMP PMID:17015789
- Reg3a (regenerating islet-derived 3 alpha): acts upstream of or within, ISO | involved in, ISO
- Reg3g (regenerating islet-derived 3 gamma): involved in, IDA PMID:27830702
- Cd24a (CD24a antigen): involved in, IPI with Siglecg PMID:19264983; IPI with UniProtKB:Q96LC7 PMID:19264983
- Il33 (interleukin 33): acts upstream of or within, ISO | involved in, IDA PMID:27830702; IEA; ISO
